GAD2
Homo sapiens, miEAA, NPInter mature

microRNAs (70):
hsa-miR-100-3p hsa-miR-1226-3p hsa-miR-1253 hsa-miR-1271-5p hsa-miR-1283 hsa-miR-1302 hsa-miR-1303 hsa-miR-181a-3p hsa-miR-181b-5p hsa-miR-181c-3p hsa-miR-181d-5p hsa-miR-187-3p hsa-miR-1912-3p hsa-miR-2052 hsa-miR-2116-3p hsa-miR-2117 hsa-miR-219a-1-3p hsa-miR-219a-2-3p hsa-miR-27a-3p hsa-miR-27b-3p hsa-miR-299-3p hsa-miR-3065-3p hsa-miR-3121-3p hsa-miR-3122 hsa-miR-3123
hsa-miR-3138 hsa-miR-3148 hsa-miR-3154 hsa-miR-323a-3p hsa-miR-376a-5p hsa-miR-377-3p hsa-miR-4253 hsa-miR-4262 hsa-miR-4273 hsa-miR-4298 hsa-miR-4299 hsa-miR-450b-3p hsa-miR-495-3p hsa-miR-499a-3p hsa-miR-513b-5p hsa-miR-517-5p hsa-miR-518d-3p hsa-miR-518e-3p hsa-miR-518f-3p hsa-miR-519a-3p hsa-miR-519b-3p hsa-miR-519c-3p hsa-miR-520c-3p hsa-miR-520d-3p hsa-miR-522-3p
hsa-miR-523-3p hsa-miR-524-3p hsa-miR-526a-5p hsa-miR-539-5p hsa-miR-542-3p hsa-miR-543 hsa-miR-549a-3p hsa-miR-5688 hsa-miR-573 hsa-miR-576-3p hsa-miR-606 hsa-miR-619-3p hsa-miR-655-3p hsa-miR-7-1-3p hsa-miR-7-2-3p hsa-miR-758-3p hsa-miR-891b hsa-miR-9-3p hsa-miR-934 hsa-miR-96-3p
